# Zscan29 (zinc finger SCAN domains 29)

Organism: Mus musculus
Source: DoRothEA, low-confidence levels D and E
Confidence scale: A (highest, curated) to E (lowest, predicted from motifs or co-expression)

Confidence E, positive mode of regulation (408):
1600012H06Rik, 1700088E04Rik, 2310057M21Rik, Abraxas2, Actr8, Adnp, Ago1, Ago3, Airim, Akap8, Alg11, Amer1, Ammecr1l, Ankrd17, Ankrd49, Ankrd52, Ap3m1, Ap4e1, Ap5m1, Apc, Aqr, Arel1, Arhgef11, Arid1a, Arih2,
Asb1, Asb7, Asxl2, Atg16l1, Atp6v0a2, Atxn1l, Atxn7l3, Atxn7l3b, Avl9, AW549877, Bag5, Baz1b, BC031181, Bcdin3d, Bcl9, Bltp2, Bltp3a, Bora, Brd10, Brd3, Brpf1, Brpf3, Btbd7, Bud13, Casp8,
Ccdc142, Ccdc43, Ccnj, Cd160, Cdk13, Cep76, Cept1, Champ1, Chd4, Chd8, Ciao1, Clcn7, Clk2, Cmtr2, Cnot11, Cog2, Coil, Cpsf7, Csnk1g1, Csrnp2, Cstf1, Ctdsp2, Ctr9, Cul4a, Dbr1,
Dcaf1, Dcaf10, Dcaf7, Dclre1c, Dctn5, Dcun1d1, Ddx20, Ddx23, Ddx52, Dennd11, Derl2, Dffb, Dgcr8, Dhx32, Dhx33, Dido1, Dis3l, Dlg1, Dnajc14, Dnajc16, Dnajc24, Dpf2, Dstyk, Dync1li2, E2f6,
Edrf1, Ehmt1, Eif1ad, Eif2ak4, Eif4e2, Ep300, Ercc4, Etaa1, Exo5, Faf2, Fan1, Fastkd3, Fbh1, Fbxo38, Fbxo9, Fbxw2, Fryl, Fsaf1, Ftsj3, Fus, Gcc1, Gcn1, Gga3, Golga5, Golgb1,
Gopc, Gorab, Gosr1, Gpat4, Gpatch11, Gpn2, Gpr75, Gtf2e1, Gtf3c2, Gtf3c3, Gtf3c4, Guk1, Heatr5b, Hectd3, Herc2, Hif1an, Hnrnpul2, Homez, Ice1, Ikzf4, Ip6k1, Ipo8, Ipo9, Irak4, Ireb2,
Itpripl2, Jkamp, Jkampl, Kansl2, Kctd18, Khnyn, Klhdc10, Klhl12, Klhl36, Kmt2c, Kmt2d, Kmt5b, Kpnb1, Krit1, Lig4, Llph, LTO1, Man2a2, Map3k2, Masp2, Mavs, Mbtps1, Mcm3ap, Mcm7, Mdn1,
Med1, Med23, Mettl13, Mga, Mief1, Mier3, Mios, Mis12, Mocs3, Mon1b, Mrfap1, Mrm2, Mrps25, Msantd4, Msl2, Msl3, Mtf1, Mtfmt, Mtnap1, Mtor, N4bp1, Ncapd2, Ncbp1, Ncbp3, Ncoa5,
Neurl4, Nfatc2ip, Nipa1, Nkapd1, Nme6, Nol8, Nol9, Nop9, Nr2c2, Nsd1, Nsun2, Nup42, Palb2, Pank2, Paxip1, Pcnx3, Pdpk1, Pex11b, Phactr4, Phaf1, Pigm, Plrg1, Pogk, Polr2b, Pomt2,
Ppp4r1, Ppp4r3a, Prdm2, Prdm4, Prkar2a, Proser1, Prpf40a, Prpf4b, Prr14l, Psen1, Psmc3ip, Psmd6, Ptar1, Qtrt2, Rad17, Rad50, Ralgapb, Ranbp6, Rbbp4, Rbbp6, Rbm45, Rc3h2, Rcbtb1, Rfwd3, Rgp1,
Ripk1, Rnf220, Rnf31, Rnf6, Rnft1, Rpap2, Rpp38, Rprd1b, Rundc1, Sacm1l, Sap30l, Sbno1, Sco1, Scyl3, Sec24c, Senp1, Setd1b, Setd2, Setd4, Setd6, Setdb1, Sft2d2, Sgpl1, Sike1, Slc25a46,
Slc30a6, Slc35b4, Slc38a7, Slc7a6os, Slfn5, Sltm, Smad4, Smarcc2, Smarcd1, Smcr8, Smg1, Snrnp200, Snx13, Snx15, Snx30, Socs7, Son, Sp1, Sprtn, Srcap, Supt16, Supt20, Synj1, Szt2, Taf5l,
Taf8, Tbc1d14, Tbccd1, Tbp, Tepsin, Tes3-ps, Tex261, Tgfbrap1, Tgs1, Thumpd1, Thumpd3, Tirap, Tmed8, Tmem183a, Topbp1, Tor1b, Tpr, Trappc8, Trim13, Trim44, Trim56, Trmt5, Tssk4, Tubgcp4, Ube3b,
Ube4a, Ubn1, Ubp1, Unc50, Usf3, Usp19, Usp22, Usp34, Usp46, Usp48, Usp7, Utp14a, Utp14b, Utp25, Vapb, Vcpip1, Virma, Vma12, Vps26c, Vps33a, Wdcp, Wdr11, Wdr53, Wipf2, Ylpm1,
Zbtb24, Zbtb26, Zbtb34, Zbtb39, Zbtb40, Zbtb44, Zc3h10, Zc3h11a, Zc3h13, Zc3h7b, Zdhhc6, Zfp106, Zfp112, Zfp12, Zfp202, Zfp3, Zfp317, Zfp318, Zfp322a, Zfp354c, Zfp384, Zfp397, Zfp398, Zfp458, Zfp459,
Zfp507, Zfp612, Zfp623, Zfp641, Zfp646, Zfp65, Zfp655, Zfp661, Zfp664, Zfp687, Zfp689, Zfp7, Zfp712, Zfp729a, Zfp729b, Zfp740, Zfp748, Zfp759, Zfp763, Zfp78, Zfp94, Zfx, Zfy1, Zfy2, Zfyve26,
Zkscan2, Zkscan5, Zkscan8, Zscan12, Zscan20, Zscan25, Zswim1, Zxdc
